# placenta blood vessel development

Organism: Macaca mulatta
Source: Gene Ontology annotations
Aspect: biological process
Evidence codes: IEA electronic annotation

The process whose specific outcome is the progression of a blood vessel of the placenta over time, from its formation to the mature structure.

Genes annotated directly (1):
- PKD1 (polycystin 1, transient receptor potential channel interacting): involved in, IEA

Further genes annotated to more specific terms (4):
HES1, TMED2, RBPJ, HEY2

Identifier: GO:0060674
Parent terms: is a blood vessel development; part of placenta development
Child terms with annotated genes: labyrinthine layer blood vessel development (4)
